GO term: NAD-dependent protein lysine deacetylase activity
Species: Pseudomonas aeruginosa PAO1
Database: Gene Ontology annotations
Description: Catalysis of the reaction: N(6)-acetyl-L-lysyl-[protein] + NAD+ + H2O = L-lysyl-[protein] + 2''-O-acetyl-ADP-D-ribose + nicotinamide. This reaction transfers an acetyl group from a protein to NAD, producing nicotinamide.
Identifier: GO:0034979
Synonyms: NAD(+)-dependent protein deacetylase
Parent terms: is a NAD-dependent protein lysine deacylase activity
Child terms with annotated genes: histone deacetylase activity, NAD-dependent (1)
Aspect: molecular function
Evidence codes: IBA biological aspect of ancestor; IEA electronic annotation

Genes annotated directly (2):
- PA1197 (NAD-dependent protein deacylase): enables, IEA; IBA
- PA1125 (NAD-dependent protein deacylase): enables, IEA
